Organism: Homo sapiens
Source: Harmonizome dataset CCLE Cell Line Gene Expression Profiles
Set type: cell line
Association: gene-cell line associations by differential expression of gene across cell lines
Measurement: gene expression by microarray

High expression (456):
TLX2, GSG1L, KRT71, SLC4A1AP, SUPT7L, LCLAT1, IFT172, CCDC121, GPN1, NRBP1, ZNF512, ALK, RET, ISLR, GFRA2, FRMPD1, MRPL33, NCS1, KIAA1549, PACRGL, HPF1, ADCYAP1R1, VANGL2, RIMS3, GJA3,
GASK1A, CERK, PCGF1, CCDC184, FNDC4, XPR1, PYY, PFDN2, SNX17, RIIAD1, MEX3A, TMEM169, YPEL5, ENTREP3, GAL, ANK2, PLCB1, JAZF1, CCDC77, LBH, ISLR2, MCHR1, SLC10A4, PPM1G, PCDHAC2,
SHD, KCTD3, NAB2, FAIM2, FAM222A, FLAD1, RTF1, SOX11, ENDOG, NHEG1, PHOX2A, MAGOHB, CDON, KLRA1P, SHISA3, SLC12A1, GALNT17, GTF3C2, SLC25A25, CAMSAP2, NFATC4, UTP20, RFK, THAP2, ZNF536,
VPS72, SHC3, CALM1, GPR162, CCDC3, SCN5A, GRIP2, ILF2, TENM4, MLLT11, LINC01587, ST6GALNAC3, PPM1D, CELF3, CACHD1, ROR2, PPARGC1A, ZFHX3, C14orf39, OR1J4, OBP2A, TBX2, PCYT1B, VGLL4, SYN2,
TMTC4, JADE3, IPO9, MIER3, SCN11A, HOXD13, REG3G, QDPR, UBE2T, NT5DC2, SMARCC1, DBH, DYNLT1, RBBP5, CHRM1, STXBP4, PLXNA4, KCNAB3, KLHL13, ANKRD45, SLC8A1, RPS6KC1, SYT11, FAM131B, FNDC5,
ALYREF, STAC2, ZBTB18, NCBP1, ATP2B3, ELAVL3, FAM163A, ST8SIA2, TMEM108, ZAR1, CHRNA3, SKP2, MEIS2, UCK2, NUF2, JAM2, DLGAP2, DPYSL5, MYCN, MAP3K1, PLEKHA6, MEIS3, UBQLN2, PLXNA2, CENPF,
RPF1, KANK4, CHRNB4, TP53BP2, SYT9, NHLH2, ATOH8, ZNF286A, TRIB2, CAMKV, CDC42SE1, ZBTB6, CRACD, BCL9, EFR3B, NUDT11, PDZRN3, RBMXL1, PDCL, SLIT3, COL25A1, KCNN1, MYCNOS, SCAMP1, TMEM237,
UBAP2L, KIFAP3, YTHDF2, RGS4, FBXO8, AKNAD1, CDC73, CCT3, NSL1, APPBP2, ITPR1, CAMSAP1, NACAD, NLGN4X, WDR47, SYNDIG1, FGF10, DCHS1, CASQ1, UBE2I, KCNH2, WDR44, WDR82, FAM219A, MEIS1,
SERTM1, SLC30A9, PCBP4, GDF10, TLK2, AMMECR1, GSC, CEP350, HAND2, ENAH, RBM20, ENO2, ZNF501, CLVS2, POLA1, PHOX2B, SLC6A2, RAI2, HOXA11, OLFM1, TEAD2, EXTL2, PRSS12, PRRC2B, RBM24,
TNPO1, ATP11C, UNC5B, AR, MAP6, CRABP1, WNK3, SULT1C4, DEDD, GALNT13, C4orf46, POMGNT2, CEP162, CDC25A, GATA3, CDH20, DYRK2, SPRTN, METTL13, POLR3K, HDGF, SEC61A2, G3BP1, STK26, NELL2,
PPY, NME1, DCAF7, NDUFS2, SGSM1, RARA, RNF150, MTX3, ARHGEF11, NSG1, LUC7L, ATP1B2, PRIMA1, LTAP1, DPF1, SPATA22, CD276, ADAMTS9, CBX3, LOC148709, LOC283731, HAND2-AS1, SMAD9, SLC25A53, HMCN2,
POPDC1, RO60, RALGDS, KIF5C, TBPL1, MARCHF11, PAQR6, KLHL20, TDRKH, THADA, TTC13, TMEM151B, POPDC2, MAT2B, FLACC1, ARHGAP26, PRG2, ANP32E, GLI2, GABRB3, VGF, PRR14L, LMBR1, GPR161, TMX4,
RIMKLB, CBFB, CEP44, ZSWIM6, POLR2B, RYBP, KIF26A, PPP1R13B, LRCH2, ACBD6, PTCH1, PPAT, DCLK1, IL17RD, EIF2B4, KLHDC8B, SLC8A3, CNTROB, SPATS1, ASPDH, DLL3, EBF3, CDC42EP4, EIF1AX, MAPK10,
NDUFB11, MMD, MAB21L1, GNG3, C1orf21, RAD23B, PRRT2, SBNO1, KLHL15, KCNAB1, MSI1, VAX2, TUBA1A, LOC440704, KCNC1, PCDHA6, NES, FOXN2, MAB21L2, CSRP2, TRIM46, HCN1, RAB3A, KIF14, ANKRD40,
CLCN3, KIF26B, KCMF1, SSR2, SV2A, RBM12, FBXL16, PPM1A, LPAR3, NFIB, DCTN4, ENO3, MRPL9, NPR1, B3GALNT2, MAP7D2, MID1IP1, POGK, LOC284023, ECRG4, PIANP, TTBK1, NKAIN1, ZNF287, GATAD2B,
NDRG4, IRGQ, AKAP11, PRKAR2B, ARHGAP6, GABPB1, MCM10, RBM15B, CENPL, ZFP37, TUBB3, RNF111, RNPS1, RACGAP1, AP3B1, RGS9, PRRC2C, CNGB1, CLSTN3, DLX6, TTL, RPH3A, APBB1, KIF3C, SIKE1,
SPSB4, HNRNPK, LNPK, KIF21A, KIDINS220, PACC1, CLDND1, LRRN3, RTN4R, CHGA, C11orf96, HMGB3, PANK3, ZNF124, EIF2B3, NLN, STIM2, GNB4, SPMIP3, CHRNA5, TULP3, ARC, UBE2N, CCNJ, HAGH,
RHBDL3, LGI1, CSTF2T, ARL8A, MPZL1, LY6S-AS1, DNTTIP2, PCDH8, GREB1L, TSPAN18, CNTFR, RBKS, RBM8A, KDM6B, PITPNB, PPP1R10, DLX5, HMX1, TBX3, GPBP1, ABCC8, DPP6, CPAP, EXOSC2, GNG4,
KBTBD6, SOX12, ELP1, ZNF326, BRD3, PIERCE1

Low expression (221):
LOC148413, LRP8, IFT20, KPNA1, RSRP1, TRIM41, NCK1, RUFY1, MON1B, SLC41A3, PIGV, LENG9, EIF2A, VGLL1, TP53INP1, EBAG9, ISCA2, LETMD1, ZAP70, NMRK1, FIG4, SEMG1, B4GALT7, OSM, MAPK1,
RIOK3, LOC100505570, WHAMM, GUCY2C, KLHDC4, STAT1, POLD4, HMGCL, PNLIPRP3, SLC35F2, PGAP3, TMED9, HOXB3, CDK10, SLC26A3, SDHD, MYC, MUL1, RNF7, SHANK1, ZFAND2B, GCA, MMP21, PCARE, LOC100506497,
ANKRD30BL, KANSL1-AS1, PFKL, TMEM187, CAPZB, CREBRF, DENND1B, ITPR3, ACTR1B, UBXN6, PPCS, SEC22A, TRPM1, KBTBD3, GLMP, NPC1, ZFTRAF1, AHSA2P, PDCD10, M1AP, IFIH1, LOC400940, FDX1, F9, SCRN2,
BHLHE23, MOB2, PCGF5, VRK2, BNIP1, SLC52A2, PTPN2, CEP63, MBD1, DUSP21, MGAT1, C9orf57, CRCT1, ZFAND3, ZXDA, ZBP1, PARP14, TGFBR2, KLHL36, BECN1, AAMP, NIPAL3, CDV3, INTS11, SNHG32,
VPS13D, SFMBT1, IL4I1, USP48, AKR7A2, OSTF1, KPNA4, METTL25, ATF5, TSLIG3C, GALNT10, UBB, RREB1, LOC286177, TPRG1L, LOC400099, MPPE1, NPC2, RRAGC, ADGRG5, ANKRD40CL, GOLGB1, EMC1, CTSC, NEBL,
STPG1, CSRP1, KRT10-AS1, TRIM39, NMNAT1, TUBGCP6, SPEM1, LOC440434, IGLON5, SLC25A28, BAHCC1, CCDC186, HSF1, PEX10, STOML1, NMD3, GALNS, CCDC61, NPM1, VRK3, RNF13, TBC1D26, RGS19, SNORA25, LCE2B,
TCF25, ONECUT3, SPECC1, ACAD9, FREM3, CIMIP2B, LGALS8, MLH3, IFI35, NECAP2, SLC27A6, SHARPIN, SLC28A3, CCDC28A, ARHGEF1, PEX14, NMRAL1, CCNL1, S100A10, LOC283914, TBC1D17, SLC2A1, SLC35F5, TMEM182, DDIT3,
SAMD3, CIMIP4, ESYT2, B4GALT4, LINC01549, CALB1, VCL, COQ6, COTL1, DAPK3, SNUPN, DGAT1, CNDP2, C6orf120, EHHADH, IDUA, LOC646268, RAB3GAP1, CATSPERE, WDR5B, ATG2A, S100A6, TYW3, FRA10AC1, AFG3L1P,
CUL7, TMEM35B, NAPG, TAF1C, NUDT14, SQOR, LRRC47, TMEM53, RER1, SHTN1, RASSF7, MED8, ZNF600, TPRA1, ABTB1, BATF, GADD45B, LGALS3, CACNA2D3, LOC100506325, COMMD2

Set: NB1
A immortal human adrenal gland-derived cell line cell that has the characteristics: Human cell line derived from neuroblastoma. Dibuty-cAMP (1 mM) induces differentiation. TKG0486(Deposited from Tohoku Univ.). (Cell Line Ontology, CLO_0051419)
